# protein localization to plasma membrane

Organism: Xenopus laevis
Source: Gene Ontology annotations
Aspect: biological process
Evidence codes: IEA electronic annotation; ISS sequence or structural similarity

A process in which a protein is transported to, or maintained in, a specific location in the plasma membrane.

Genes annotated directly: acts upstream of or within, IEA (5):
ank3.L, sptbn1.L, tspan33.L, tspan33.S, zfyve27.L

Genes annotated directly: acts upstream of or within, ISS (6):
- tesc.L (tescalcin L homeolog)
- cd81.L (CD81 protein L homeolog)
- duoxa1.L (dual oxidase maturation factor 1 L homeolog)
- efr3a.L (EFR3 homolog A L homeolog)
- tmem150a.L (transmembrane protein 150A L homeolog)
- fgf13.L (fibroblast growth factor 13 L homeolog)

Further genes annotated to more specific terms (6):
blzf1.L, blzf1.S, rilpl1.L, rilpl2.L, vps35.L, vps35.S

Identifier: GO:0072659
Parent terms: is a protein localization to membrane; is a protein localization to cell periphery
Child terms with annotated genes: Golgi to plasma membrane protein transport (2); endosome to plasma membrane protein transport (2); protein transport from ciliary membrane to plasma membrane (2)
